# UMP kinase activity

Organism: Danio rerio
Source: Gene Ontology annotations
Aspect: molecular function
Evidence codes: IBA biological aspect of ancestor; IEA electronic annotation

Catalysis of the reaction: ATP + UMP = ADP + UDP.

Genes annotated directly (2):
- ak9 (adenylate kinase 9): enables, IBA
- cmpk1 (cytidine/uridine monophosphate kinase 1): enables, IBA; IEA

Identifier: GO:0033862
Parent terms: is a nucleoside monophosphate kinase activity
